Organism: Homo sapiens
Source: Harmonizome dataset GO Biological Process Annotations 2025
Set type: biological process
Association: gene-biological process associations from curated gene annotations
Measurement: association by literature curation

Genes (18):
- MCRS1 (microspherule protein 1)
- SLX1A (structure-specific endonuclease subunit SLX1A)
- ERCC4 (ERCC excision repair 4, endonuclease catalytic subunit)
- TERF2 (telomeric repeat binding factor 2)
- TERF2IP (TERF2 interacting protein)
- SRC (SRC proto-oncogene, non-receptor tyrosine kinase)
- RTEL1 (regulator of telomere elongation helicase 1)
- SLX4 (SLX4 structure-specific endonuclease subunit)
- TERF1 (telomeric repeat binding factor 1)
- ARTN (artemin)
- RAD50 (RAD50 double strand break repair protein)
- TNKS (tankyrase)
- PARP1 (poly(ADP-ribose) polymerase 1)
- SMG6 (SMG6 nonsense mediated mRNA decay factor)
- PINX1 (PIN2 (TERF1) interacting telomerase inhibitor 1)
- TNKS2 (tankyrase 2)
- ERCC1 (ERCC excision repair 1, endonuclease non-catalytic subunit)
- ATM (ATM serine/threonine kinase)

Gene list: negative regulation of telomere maintenance
Any process that stops, prevents, or reduces the frequency, rate or extent of a process that affects and monitors the activity of telomeric proteins and the length of telomeric DNA. (Gene Ontology, GO_0032205)
Link: http://amigo.geneontology.org/amigo/term/GO:0032205
